GO term: negative regulation of proteolysis
Species: Homo sapiens
Database: Gene Ontology annotations
Description: Any process that stops, prevents, or reduces the frequency, rate or extent of the hydrolysis of a peptide bond or bonds within a protein.
Identifier: GO:0045861
Synonyms: down regulation of proteolysis; down-regulation of proteolysis; downregulation of proteolysis; negative regulation of peptidolysis
Parent terms: is a regulation of proteolysis; is a negative regulation of protein metabolic process
Regulates: negatively regulates proteolysis
Child terms with annotated genes: negative regulation of peptidase activity (12); negative regulation of protein processing (20); negative regulation of membrane protein ectodomain proteolysis (7)
Aspect: biological process
Evidence codes: IBA biological aspect of ancestor; IDA direct assay; IEA electronic annotation; IGI genetic interaction; IMP mutant phenotype; ISS sequence or structural similarity; NAS non-traceable author statement; TAS traceable author statement

Genes annotated directly (22):
- VTN (vitronectin): involved in, IDA PMID:1695900
- KNG1 (kininogen 1): involved in, IDA PMID:3488317; IEA
- IDE (insulin degrading enzyme): involved in, IEA
- CDK5 (cyclin dependent kinase 5): involved in, IMP (has input ATXN3) PMID:24548080
- PLAT (plasminogen activator, tissue type): involved in, IDA PMID:1695900
- CLN3 (CLN3 lysosomal/endosomal transmembrane protein, battenin): involved in, ISS
- CLN8 (CLN8 transmembrane ER and ERGIC protein): involved in, NAS PMID:12151215
- HDAC6 (histone deacetylase 6): involved in, IMP PMID:18356165
- CSTB (cystatin B): involved in, IDA PMID:3488317; IDA PMID:6203523; IEA
- SERPINE1 (serpin family E member 1): involved in, IDA PMID:1695900; IEA
- DNAJC1 (DnaJ heat shock protein family (Hsp40) member C1): involved in, TAS PMID:14668352
- BAG6 (BAG cochaperone 6): involved in, ISS; IEA
- TM4SF20 (transmembrane 4 L six family member 20): involved in, IDA PMID:25310401; IDA PMID:27499293
- SERPINE2 (serpin family E member 2): involved in, IDA PMID:17379830; IDA PMID:3997857; IEA
- F2 (coagulation factor II, thrombin): involved in, IDA PMID:1695900
- UBXN2A (UBX domain protein 2A): involved in, IMP PMID:26634371
- CSTA (cystatin A): involved in, IDA PMID:3488317; IDA PMID:6203523; IEA
- NR1H3 (nuclear receptor subfamily 1 group H member 3): involved in, IEA
- CST3 (cystatin C): involved in, IDA PMID:3488317; IDA PMID:6203523
- AKT1 (AKT serine/threonine kinase 1): involved in, IMP PMID:18387192
- CST4 (cystatin S): involved in, IDA PMID:3488317
- MIR126 (microRNA 126): acts upstream of, IGI with RNAcentral:URS00001F1DA8_9606 PMID:23437250; IGI with RNAcentral:URS00001D69F6_9606 PMID:23437250

Genes annotated directly: involved in, IBA (4):
- SPINK14 (serine peptidase inhibitor Kazal type 14 (putative))
- SPINK6 (serine peptidase inhibitor Kazal type 6)
- SPINK7 (serine peptidase inhibitor Kazal type 7)
- SPINK9 (serine peptidase inhibitor Kazal type 9)

Further genes annotated to more specific terms (34):
ACP4, CHAC1, CR1, CRB2, CTSZ, ECM1, EPPIN, FETUB, FURIN, GAS1, IL10, LRRK2, MAGEA3, MDM2, MIR152, MMP2, NLRP7, PLAU, PRNP, PTPN3, ROCK1, SERPINB1, SERPINB13, SERPINB8, SERPINF2,
SNX12, SPOCK3, THBS1, TIMP1, TIMP2, TIMP3, TIMP4, TMEM98, USP17L2
